Organism: Canis lupus familiaris
Source: Gene Ontology annotations
Aspect: cellular component
Evidence codes: IBA biological aspect of ancestor; IEA electronic annotation; ISS sequence or structural similarity

Genes annotated directly (7):
- MEN1 (menin 1): located in, IEA | is active in, IBA
- TBXT (T-box transcription factor T): located in, IEA | is active in, IBA
- POLR1A (RNA polymerase I subunit A): part of, IEA
- NR4A1 (nuclear receptor subfamily 4 group A member 1): located in, ISS
- PPP1R10 (protein phosphatase 1 regulatory subunit 10): is active in, IBA; IEA | located in, IEA
- BRD2 (bromodomain containing 2): is active in, IBA; IEA | located in, IEA
- AR (androgen receptor): is active in, IBA | located in, ISS

Genes annotated directly: located in, IEA (232):
A0A8I3MB42, A0A8I3MCV7, A0A8I3MGW2, A0A8I3MLY3, A0A8I3MSA4, A0A8I3MU03, A0A8I3MXU4, A0A8I3N458, A0A8I3N8M3, A0A8I3NAV7, A0A8I3NL08, A0A8I3NSI4, A0A8I3P6E0, A0A8I3P8B5, A0A8I3PB03, A0A8I3PE08, A0A8I3PEX4, A0A8I3PLP3, A0A8I3PNX4, A0A8I3PWQ3, A0A8I3Q4H5, A0A8I3Q546, A0A8I3Q7B3, A0A8I3QAI9, A0A8I3RU19,
AFF1, ANKRD17, APTX, ARID1A, ASCL5, ASF1B, ATF2, BANF1, BASP1, BPTF, BRD3, CALCOCO1, CAMTA2, CAPN2, CBX1, CBX6, CBX7, CCAR2, CDK2AP1, CEBPB, CENPS, CENPX, CHAF1B, CHMP2A, CHMP7,
CITED2, COPS5, CREB3L1, CREBBP, DDX23, DLX5, DSCC1, E2F1, E2F4, EGR1, EHMT1, ETV3, EZH2, FAAP100, FAAP20, FAM120A, FANCA, FANCB, FANCE, FANCG, FANCL, FANCM, FER, FIZ1, FOXH1,
GABPA, GATA3, GATA4, GATA5, GLYR1, H1-0, H2AX, HAND2, HAT1, HDAC1, HDAC2, HIF1A, HIRA, HLCS, HMGA1, HMGA2, HMGB2, HMGN1, HMGN2, HMGN3, HMGN4, HNRNPK, HNRNPL, HSF4, ILK,
IPO4, IRF1, ISL1, IST1, JMJD1C, KAT5, KAT7, KDM3A, KDM3B, KDM4B, KDM4C, KDM5B, KIF22, KLF1, KLF2, KLHDC3, KMT2E, LDB1, LEMD2, LHX3, LOC119870876, LOC119871538, LOC119876617, MACROH2A1, MACROH2A2,
MAU2, MBD2, MBD3, MCM2, MECP2, MEF2A, MSH6, MTBP, MYOCD, MYOD1, NACC2, NCOA1, NEDD4, NFATC1, NFATC2, NFE2L2, NIPBL, NR0B2, NR1D1, ORC3, PARP1, PARPBP, PAWR, PAX6, PBXIP1,
PCGF2, PCNA, PDS5A, PDS5B, PHOX2A, PIAS1, PIAS3, PIAS4, PINK1, PLK1, POGZ, POLE3, POU4F1, PPP4C, PPP4R2, PPP4R3B, PRDM10, PRMT5, RAD21, RAD51, RAD54L2, RARA, RB1, RBBP4, RELA,
RELB, RIF1, SDR16C5, SETD1A, SETD3, SETD5, SIRT7, SLF2, SLX4, SMAD4, SMARCD3, SMC3, SMCR8, SNAI2, SOX18, SP1, SPI1, SPRTN, SRCAP, SRF, STAG1, STAG3, STAT3, STAT6, TAF4,
TAF5, TBP, TBX18, TBX2, TBX3, TCF3, TGM2, THAP7, TIPIN, TRIM66, UBE2B, UBR5, UHRF1, UPF1, USF1, WAPL, WBP2, WDR82, XRCC1, ZBTB46, ZFP1, ZFP28, ZMIZ2, ZMYND8, ZNF19,
ZNF362, ZNF383, ZNF410, ZNF618, ZNF648, ZNF827, ZSCAN4

Genes annotated directly: is active in, IBA | located in, IEA (80):
- A0A8I3N4T6
- A0A8I3P8X6
- A0A8I3PE00
- A0A8I3PPJ5
- A0A8I3Q4R3
- AKIRIN1 (akirin 1)
- AKIRIN2 (akirin 2)
- ASF1A (anti-silencing function 1A histone chaperone)
- BAZ2B (bromodomain adjacent to zinc finger domain 2B)
- BRD4 (bromodomain containing 4)
- BRDT (bromodomain testis associated)
- CBX8 (chromobox 8)
- CHAF1A
- CHD1 (chromodomain helicase DNA binding protein 1)
- CHD2 (chromodomain helicase DNA binding protein 2)
- CHD3 (chromodomain helicase DNA binding protein 3)
- CHD4 (chromodomain helicase DNA binding protein 4)
- CHD5 (chromodomain helicase DNA binding protein 5)
- DFFA (DNA fragmentation factor subunit alpha)
- EHMT2 (euchromatic histone lysine methyltransferase 2)
- EOMES (eomesodermin)
- ESCO1 (establishment of sister chromatid cohesion N-acetyltransferase 1)
- ESCO2 (establishment of sister chromatid cohesion N-acetyltransferase 2)
- ESR1 (estrogen receptor 1)
- FAM111A (FAM111 trypsin like peptidase A)
- FAM111B (FAM111 trypsin like peptidase B)
- HNRNPAB (heterogeneous nuclear ribonucleoprotein A/B)
- HNRNPD (heterogeneous nuclear ribonucleoprotein D)
- HNRNPDL (heterogeneous nuclear ribonucleoprotein D like)
- HR (HR lysine demethylase and nuclear receptor corepressor)
- JARID2 (jumonji and AT-rich interaction domain containing 2)
- KAT6A (lysine acetyltransferase 6A)
- KAT6B (lysine acetyltransferase 6B)
- KDM1A (lysine demethylase 1A)
- KDM4A (lysine demethylase 4A)
- KDM5A (lysine demethylase 5A)
- KDM5C (lysine demethylase 5C)
- KDM5D (lysine (K)-specific demethylase 5D)
- LEF1 (lymphoid enhancer binding factor 1)
- LOC102156180 (cohesin subunit SA-2-like)
- LOC119869276 (vertnin-like)
- LOC485121 (lysine-specific demethylase 4D)
- MGA (MAX dimerization protein MGA)
- MIS18A (MIS18 kinetochore protein A)
- NCOR1 (nuclear receptor corepressor 1)
- NCOR2 (nuclear receptor corepressor 2)
- OBI1 (ORC ubiquitin ligase 1)
- OIP5 (Opa interacting protein 5)
- PIAS2 (protein inhibitor of activated STAT 2)
- RBL1 (RB transcriptional corepressor like 1)
- RBL2 (RB transcriptional corepressor like 2)
- SIN3A (SIN3 transcription regulator family member A)
- SIN3B (SIN3 transcription regulator family member B)
- SMARCA1
- SMARCA5
- STAG2 (STAG2 cohesin complex component)
- TARDBP (TAR DNA binding protein)
- TBR1 (T-box brain transcription factor 1)
- TBX1 (T-box transcription factor 1)
- TBX10 (T-box transcription factor 10)
- TBX15 (T-box transcription factor 15)
- TBX19 (T-box transcription factor 19)
- TBX20 (T-box transcription factor 20)
- TBX21 (T-box transcription factor 21)
- TBX4 (T-box transcription factor 4)
- TBX5 (T-box transcription factor 5)
- TBX6 (T-box transcription factor 6)
- TCF12 (transcription factor 12)
- TCF4 (transcription factor 4)
- TCF7 (transcription factor 7)
- TCF7L1 (transcription factor 7 like 1)
- TCF7L2 (transcription factor 7 like 2)
- TP63 (tumor protein p63)
- TRIM24 (tripartite motif containing 24)
- TRIM28 (tripartite motif containing 28)
- TRIM33 (tripartite motif containing 33)
- VRTN (vertebrae development associated)
- YY1 (YY1 transcription factor)
- ZFP42 (ZFP42 zinc finger protein)
- ZMIZ1 (zinc finger MIZ-type containing 1)

Genes annotated directly: is active in, IBA (33):
- A0A8I3MLK6
- A0A8I3MMK0
- A0A8I3NVP5
- A0A8I3NWU9
- A0A8I3NWY3
- A0A8I3PFA5
- A0A8I3PM98
- A0A8I3QRP8
- ALKBH7 (alkB homolog 7)
- CDCA5 (cell division cycle associated 5)
- CHD6 (chromodomain helicase DNA binding protein 6)
- CHD7 (chromodomain helicase DNA binding protein 7)
- CHD8 (chromodomain helicase DNA binding protein 8)
- DPPA3 (developmental pluripotency associated 3)
- ESR2 (estrogen receptor 2)
- ESRRA (estrogen related receptor alpha)
- LOC100684762 (proline-rich protein 3-like)
- LOC119868780 (uncharacterized LOC119868780)
- LOC488909 (proline-rich protein 3-like)
- NAP1L4 (nucleosome assembly protein 1 like 4)
- NR3C1 (nuclear receptor subfamily 3 group C member 1)
- NR3C2 (nuclear receptor subfamily 3 group C member 2)
- NR6A1 (nuclear receptor subfamily 6 group A member 1)
- NSD2 (nuclear receptor binding SET domain protein 2)
- NSD3 (nuclear receptor binding SET domain protein 3)
- PGR (progesterone receptor)
- RAD17 (RAD17 checkpoint clamp loader component)
- SMARCAD1
- SMC2 (structural maintenance of chromosomes 2)
- TP53 (tumor protein p53)
- TSPYL2 (TSPY like 2)
- TSPYL5 (TSPY like 5)
- UXT (ubiquitously expressed prefoldin like chaperone)

Genes annotated directly: is active in, IEA (22):
PPP2CA CTPS1 NMNAT1 ZNF143 MORC3 MPHOSPH8 TNRC18 JUN SIRT6 INTS8 MSL2 VDR PRKAA1 JAK2 EP300 HLTF TLE3 HDAC3 IRF3 FIGNL1 TASOR2 MLXIPL

Further genes annotated to more specific terms (265):
CECR2, SUPT20H, ACTBL2, DMAP1, UHRF2, SAP130, KANSL1, GATAD2B, A0A8I3PWM3, SUPT16H, ACTR8, TCF23, BRMS1, A0A8I3N8N7, INO80C, A0A8I3S8M0, MORF4L1, ZNF512, TFPT, ANAPC7, A0A8I3PMM4, DNMT3A, H1-5, SSRP1, DPF3,
WDR76, H2AZ2, A0A8I3Q8U2, PBRM1, AFF4, DR1, LOC119864260, MSL1, CENPA, TAF12, SFR1, A0A8I3NZV6, H2BC3, RING1, A0A8I3NWA6, POU4F2, KANSL3, MTA2, SWI5, ICE1, KAT2B, NCAPD3, DYNLT2, TRNP1, ID2,
UCHL5, H2AJ, INO80D, ACTL8, NOP53, CBX5, CTNNB1, BRD9, BAZ1B, A0A8I3NV88, RNF2, MBIP, A0A8I3NXI1, BCL7C, H2BC21, INCENP, HP1BP3, MRGBP, RNF40, ACTG1, KAT2A, ALKBH1, ZNHIT1, EP400, A0A8I3P4F1,
BICRAL, CENPC, INO80, TASOR, POLR2A, SIRT1, ING5, SUZ12, A0A8I3Q0G1, BCL11A, DPF1, ENY2, GATAD2A, MSL3, SINHCAF, NR1H4, KANSL1L, H2BC15, H1-3, LOC119864623, SMARCC1, TADA1, A0A8I3PQF5, CTR9, BICRA,
SUV39H2, A0A8I3QBV3, ARID1B, H2BC26, SNAI1, SMARCB1, UBE2U, DNMT1, DEK, LOC119868496, TAF6, ZBTB18, H3C4, SMARCD2, A0A8I3RZF2, BAZ1A, ATXN7L3, H2AC6, BACC1, LOC100856010, BCL7A, H2BL1, SUPT7L, BRPF3, SUV39H1,
BMI1, A0A8I3NQQ8, H1-8, ING3, SMARCD1, MCRS1, CBX2, TAF10, SPHK2, DDX21, LOC100688177, CNOT12, YEATS2, ING2, ACTL6A, H1-10, H2AC25, EXOSC4, HCFC1, INO80E, A0A8I3NBW8, H2BK1, ING1, RRP8, SS18L1,
ACTL6B, TCP1, PADI2, PHF20L1, VPS72, A0A8I3PQD1, H1-2, H2AC1, ACTR6, SHPRH, H2AC9, A0A8I3Q9V1, RUVBL2, H2AC16, TNP2, A0A8I3QYB4, DPF2, MTA1, H2BC2, H2AC15, SMARCE1, KANSL2, SKIC3, ATRX, TAF9B,
TAF5L, JADE2, A0A8I3PE27, H2AZ1, LOC102157138, SLF1, TAF7, TADA3, H1-4, H2AC13, LOC612779, H2AC14, A0A8I3N5Y5, ACTR5, KAT8, EXOSC10, LOC119867697, A0A8I3PDI6, MYBBP1A, LOC611989, BRMS1L, A0A8I3NWS9, TRRAP, H2AC19, H1-6,
H1-1, MBTD1, OGT, HELLS, H2AC4, A0A8I3MEN3, A0A8I3PS44, A0A8I3Q811, TAF6L, BEND3, SALL4, TONSL, JADE3, LOC119868799, NFRKB, PHF20, TNP1, LOC119877882, PHF12, SS18, SF3B1, LOC119877881, A0A8I3Q3X7, KMT5C, ASB7,
TADA2A, A0A8I3NEW3, A0A8I3NNQ0, SGF29, TAF9, BRD8, TOP2B, LOC100688271, H2AC21, SALL1, EPC2, CENPB, CHRAC1, POLE4, A0A8I3PMJ3, TADA2B, ICE2, MEAF6, A0A8I3S383, JADE1, BCL11B, A0A8I3Q2M8, RNF20, MORF4L2, RUVBL1,
CBX3, DNMT3L, PHC1, A0A8I3NGE8, KAT14, CFDP1, EPC1, NUFIP1, A0A8I3N4M9, BRPF1, INO80B, DHX9, SUPT3H, SMARCC2, LUZP1

GO term: chromatin
The ordered and organized complex of DNA, protein, and sometimes RNA, that forms the chromosome.
Identifier: GO:0000785
Parent terms: is a cellular anatomical structure; part of chromosome
Child terms with annotated genes: histone acetyltransferase complex (81); nucleosome (82); euchromatin (38); heterochromatin (60); perichromatin fibrils (3); Swi5-Sfr1 complex (2); HULC complex (6); Set3 complex (2); Swi5-Swi2 complex (1); FACT complex (3); CENP-A containing chromatin (2); Rpd3L-Expanded complex (2); SWI/SNF superfamily-type complex (82); Sin3-type complex (15)
